# SNU1214

Organism: Homo sapiens
Source: Harmonizome dataset CCLE Cell Line Gene Expression Profiles
Set type: cell line
Association: gene-cell line associations by differential expression of gene across cell lines
Measurement: gene expression by microarray

cell line derived from upper_aerodigestive_tract (Cancer Cell Line Encyclopedia)

High expression (421):
GPR15LG, KRT6B, KRT84, KLK9, SLC7A8, WDR53, ZNF770, LOC284023, BBOX1, STARD5, KRT14, IL20RB, CCDC3, GJB6, CSTA, CERS3, LTB4R, KRT5, SPRR1B, CXCL14, PPP1R14C, TBX1, OTUD1, WFDC5, KRT36,
SPINK6, PRMT8, CLCA2, TTLL11, LCE1B, CIDEA, KRT85, LCE3D, SPRR2G, SDR9C7, TGM1, MAB21L3, PARD6G, GDPD2, HPSE, KRT16, MAPK6, HOXC13, GJB2, S1PR5, SLC31A2, NCK1, AOPEP, WNT4, BPGM,
KRT17, CAPNS2, SENP8, SLC7A1, SERPINB5, KLK10, KIZ, DLK2, DLX3, HSPA2, ATP1B3, COL17A1, FGFBP1, ALOXE3, TACC2, GAST, TRIM29, IL36G, ALOX12B, KRT1, C4orf36, FOXN1, MICALL1, FBXW2, RXRA,
GLTP, JMJD7, KCNJ5-AS1, GANC, C10orf67, OLFML2A, GALNT18, SPINK7, DUOX2, FLG2, CTXN3, PHF24, B4GALNT2, TRIM7, CUX1, KCNK10, SLURP1, KRT76, NIPAL4, KRTAP3-3, RPTN, CRCT1, SPRR1A, LOC100505710, RASSF9,
MAST4, RPL3L, BNC1, TENT5B, GPR87, PRRG4, TENM2, BPIFC, SPRR2A, BDKRB2, KRT6A, GJB5, NDUFB5, INSYN1, CASQ2, AADACL2, DAB2IP, LRP11, SBSN, KRT37, USH1G, LCE2B, FRZB, KRT31, LRSAM1,
KRT10, KRT75, RTL10, IFFO2, PAK6, PNLIPRP3, DSG1, CRNN, KHDC1L, DNAJC17, LUZP1, SPRR4, SERPINB10, POGLUT1, BCO2, KLF13, OVOL1, PTPRZ1, EFNB1, DSC1, VSNL1, BDKRB1, VPS4B, HSPB3, DUOX1,
DSC3, CWH43, ASPRV1, ZSCAN5A, SLC9A9, KCNJ15, PRR9, ADCY10, GM2A, GNGT1, TMEM79, RNF7, KRT9, FKBP15, TGM3, BNIPL, KRTDAP, MIR205HG, NPNT, ZNF410, PDLIM4, HSPBAP1, DUSP14, FOXE1, BICD2,
HAS3, CHST2, FABP4, WNT3, KEAP1, KCTD11, ZDHHC12, RAET1E, ZNF385A, CFAP57, LGALSL, SDR16C5, SERPINB3, PKP1, APTX, REEP1, KRT2, PPP1R12B, S100A12, IDH3A, LOC646268, SULT1E1, NAB1, PSORS1C2, ARRDC4,
MRRF, LEO1, RMDN2, UBE2D3, FIBIN, MIR31HG, NCS1, LYSMD4, PLA2G4A, SPINK5, GNB5, ATP6V1D, GSDMC, AQP6, DMRT2, ZBTB43, TP53AIP1, MAP3K13, KLK11, ODC1, RAB7A, ADH7, MED27, TMEM237, SH3PXD2A,
TNFRSF21, ULBP2, SFTPD, HSPA4L, SLC49A4, NDEL1, GOLIM4, BAIAP2, PERP, CFAP251, RNF141, NR1H2, KLC3, IGSF9, LRRC75B, PLEKHG3, CSNK1G1, SOX15, SACK1C, MIDEAS, TET2, DUSP7, EPHB3, TP63, EMC4,
GJB3, RAB14, PAMR1, SPOUT1, SYNM, ADGRF4, HOXD11, UBR1, LPAR6, CTSV, MDS2, GBP1P1, PPP4R4, RNF168, CDK18, PPIP5K1, WFDC12, NGFR, WSCD2, TMPRSS11D, GBP6, ATP13A4, RC3H2, CBR1, AAGAB,
ZNF79, AP5M1, ANAPC13, SLC2A9, SNX33, PSORS1C1, SORL1, TPPP3, SLC47A2, CLDN1, TMEM154, KRT6C, DCUN1D1, NAV2, NUP214, NDUFAF1, PLA2R1, SCPEP1, BCHE, IFI27L2, IL18, MPPED1, DENND2C, SCN4B, IL36RN,
C9orf78, TREM2, IGFBP6, IL36R, CNFN, CDSN, SERPINB7, ACYP2, HOXD10, GTF3C4, MAP2K1, CHMP5, SPIDR, PTGS2, DSG3, LYLDT1, FSIP1, FAM162A, ACE2, MXD1, PLA2G4F, GLDN, DUOXA1, SLC5A12, CBLB,
SLAIN2, RABL3, TOLLIP, LRRC57, SDR42E1, PPP2R2C, PLEKHA1, LOC100506047, PRDX5, FAM120A, EN1, BAD, PJA1, CALML3, MIR205, KIAA0040, AMPD3, IFI27L1, APOBEC3A, PCYT1A, FAM110C, DHRS1, ALDH4A1, HES5, PC,
IFI27, TYMP, FAT2, PDCD10, CAMSAP2, MAFB, PYCARD, NDRG1, PRXL2A, DLL1, MFN2, TBX18, PGAP2, RHBDL2, MTUS2, MSX2, SLC2A1, ARSI, GSTZ1, ANKDD1A, ZER1, COBLL1, IGFL1, SLC25A48, CLTB,
TREM1, CSMD2, KRT15, CNOT12, POU2F3, HSD17B3, BRINP2, SPINK13, C1S, ZPLD1, HUNK, KRT33B, GAL3ST4, PI3, STON2, DDX60, AP4E1, STON1, SERPINB13, NDUFA8, PRSS12, EDN2, PLXNA2, TMOD3, NRG4,
TNFSF11, C1R, RABGAP1, PFKFB2, ABCG1, PLEK2, RAPGEFL1, MRPL47, SPRYD3, MICAL2, DGKA, DGLUCY, POLE3, TPRG1, ATP10D, SDHD, FGFR3, COPS4, SPACA9, OTP, PSMD5

Low expression (582):
PABIR1, CHRNA1, IL34, SIRPD, PRAC2, MFF, CHD1, SAMD14, MLLT1, HCG18, RHOA, KCTD16, RCOR2, PAK5, FOXC2, KCNK13, NGLY1, DBH-AS1, GDNF, PPFIA2, GBGT1, CCL18, EEF1E1, PCDHB17P, CLEC3B,
LOC100507477, SEBOX, MUC5B, FBN3, TMEM190, KCNJ9, IGHM, ACTA1, ADIG, PAX1, ZKSCAN7, ARMCX3, DDX27, MMP24, CRYGB, CHRDL1, ZNF71, ZNF660, MGAT3, PDE4C, EXOC6, MUSK, MAP1S, KCNJ16, VARS2,
MARCHF8, GNAO1-AS1, ADAMTSL2, CRYBB3, ZNF780B, GRM7, CUL3, BTBD9, SCP2D1, MMP25, CLEC14A, MAB21L2, CALHM5, MYL3, LENEP, LOC100286922, KALRN, MS4A7, APPL1, CDH18, NAT16, WDR46, ATG10, CD1E, ANKRD28,
HCN2, P2RX1, ZNF350, FPR2, LINC01816, RAX2, LOC145783, ADAM12, GET1, LRRC36, CFHR2, CHCT1, MYBPC3, C16orf82, PPIP5K2, ILKAP, WNT9B, E2F5, RNF32-DT, RPS6KL1, LONP1, MUC5AC, TNNC2, CCL19, ENTREP2,
TRAV16, IGDCC3, GATA5, LURAP1, LRP2, LOC100130111, LOC100507461, ZNF853, ZMIZ2, C11orf42, OR2H2, TRA2A, SLC22A8, SLC6A13, EVX1, GLYATL1, PCDHGA10, LINC00862, ZNF614, ZNF445, HDGFL2, PALM, GRIA1, PACSIN1, ZDHHC22,
MMP16, GABBR2, KIF1A, SEZ6, LILRB1, CSNK1G2, IQCF1, ZNF674, ORM1, WDFY4, PGM2L1, MRAP, CD8B, HAPLN1, MTMR8, STK36, CXCL17, DZIP3, STRA6, SULT1C2, E2F3, EMX2OS, AMZ1, LOC100506497, GFRA2,
KCTD4, WDR27, PKN1, BTN2A1, DCP1A, PIP, VWF, TAAR8, LDB3, LOC100129617, SPIN3, PCM1, DYNC1LI1, SPIN4, MYO1H, DTNBP1, MMP8, DOK3, PRSS53, PRDM10-DT, CCL7, GRIN1, LGALS12, EHMT2, NXPH1,
CD300LG, TEX38, MED12L, NLRP13, LOC100287015, CLEC4C, NFATC4, LOC100507156, DNALI1, UBP1, TM4SF5, SESTD1, MUC7, LOC100126784, INSL6, PHOSPHO2, LRRC71, CABP4, FNDC4, CAPN5, MARCHF4, CYP2A6, KCNS1, QRICH2, RHAG,
RERE, SLC30A10, NADK2, SPPL2B, CRYGS, FAM3D, KIAA0087, ZFYVE16, SEMA4G, FMO2, ZNF235, AP3D1, ZNF671, PRRC2A, ZNF544, SULT1B1, DNMT3L, UBQLN3, GPX5, GRM4, NMUR2, NOL7, CFAP45, TMC2, SNTG2,
FAM186B, TBX6, MYO3A, DEFB118, VWA5B2, ZNF621, PROSER3, NTNG1, TXK, PRAC1, UTF1, LOC100128653, ACY3, FLJ40288, ZDHHC17, PNPLA6, NAALADL2, SFRP2, TNN, PLIN5, ADM2, NELFE, FSD1L, TIPE2, KRABD1,
ZNF583, TTLL9, LOC100505870, DHX16, HTR2B, CPLX2, ZNF76, CHDH, SLC30A8, ELSPBP1, KHSRP, NPTX1, IL18BP, FADS2, KIF13B, SLC6A12, SLC46A2, F11, FLT3, C10orf71, LYL1, ATAT1, TRIM61, C19orf81, LRRC18,
TSNAXIP1, RIOK2, OR51M1, ENHO, MAK16, ARSB, ACTL9, AGFG1, HTR1B, ADAT1, HAPLN2, C14orf39, SERPIND1, FLJ20712, CTLA4, CELA2B, PIP4K2A, CYB5A, CSN2, LSAMP-AS1, CACNA1C, SLFNL1, CNOT10, SNRPC, KCNA1,
ZBTB10, FRMPD4, SCN7A, EDIL3, LOC285847, FECH, LYZL4, TRIM27, CCNH, GPAT4, CMKLR1, KLK3, WFIKKN1, PSORS1C3, NR1I2, FHL5, RETREG2, GTSF1L, CDH9, ARID3A, CIITA, KLHL1, ASB16-AS1, GNE, ARIH2,
SLC17A9, TSNARE1, CDKAL1, NPY6RP, C6orf62, KIAA1755, IKZF3, GPR82, SCGN, LOC100506274, PTPRT, CCL21, LOC340074, RNF208, LINC00685, CDH20, ZNF22-AS1, RBM5, LIMS2, UMODL1-AS1, ANKRD30A, LOC283731, ABCB6, LHX4, FLJ45513,
FLJ39080, TERB1, GIPR, USP40, RNF122, ELAVL3, SSBP4, UCKL1, ASPNAT, DSCAM, VSTM4, GALC, NLRP5, GPSM3, SLC39A3, PRSS50, CNTNAP5, CYP21A2, PLA2G2F, ANXA6, IHO1, TRPM5, MMP17, FUT6, FGA,
SVIP, TRAV24, DYRK1B, CDH23, FARSB, DIRC1, MDGA1, CSNK2B, LMOD3, TRIM58, PPY2P, KDM4B, LOC100507443, ELAVL1, DCAF4L2, LOC284600, CACNA2D1, PCDHGC5, POGZ, VSIG2, ELF2, PDCD1, CIRBP, RING1, FBXL17,
HEYL, GFI1B, CD22, SPIB, CASP14, APOA1, SLC14A1, RBFOX1, NKTR, METTL21A, PRP4K, GSG1L, SNRNP48, RNASE11, APCS, NPR2, LINC00593, FABP7, CACNG6, SLC45A1, SSUH2, DUSP26, BPIFB6, CREB1, SPIRE2,
PLAC4, CHAT, LOC283335, SPMAP1, WNT1, FLOT1, ZNF234, ADAM33, GUCY1B2, ELAVL4, NDUFAF3, VAT1L, ALPK2, MMP21, NHERF4, TMEM201, CHST6, CTSG, MUS81, LOC286370, ZNF414, PHF7, MED16, C20orf96, CFAP91,
MYH7B, PLEKHG4B, LEP, UHRF2, OGG1, TRAV12-2, RFX3, LOC100506289, AGT, POPDC1-AS1, EXOC3-AS1, TRAPPC5, ADAMTS2, SLC30A2, PLD4, TRAJ28, SHC2, NRIP2, TESPA1, BCKDHB, PRKG2, HLA-DOA, VWA3B, MYOC, ZNF717,
LINC01618, TOMM6, ITPRID1, SFTPC, RNASE2CP, DOK6, SLC49A3, SIGLEC9, PCP2, CPB1, RPL37A, RPE, NIBAN3, PDE7B, RIBC1, RYBP, ADGRL4, CALN1, KNCN, CHPT1, CCDC107, LOC100507419, SPTBN4, GPR26, CD5,
P2RX2, POLB, PDZD4, IFNG, TEX11, GPR17, LRRN4CL, ZFR, CCDC148, FRS3, ATP4A, FNDC5, EBLN2, PAX3, DCP2, FIGLA, MGC34800, PIKFYVE, EIF4EBP1, KCNN2, WT1, ZKSCAN3, PRAM1, AQP4-AS1, BYSL,
ZNF843, RHBG, GNAT2, WNK3, POU2AF3, HCG27, FMOD, LY6S-AS1, CSN1S2AP, PDLIM3, ANKRD45, ITIH5, GPD1L, CNTFR, TRPM3, FOXP3, GLIPR1L1, SLC22A16, NTRK3, CCDC167, RHOH, MARCHF11, C17orf78, TMEM170A, NXNL1,
SYCP3, RPL13AP17, EWSAT1, C20orf181, CMTM7, SLITRK6, ZNF536, OSBPL9, MAGIX, NISCH, KRT72, SH3BP2, PLXDC1, SERPINA10, SLC22A7, ESRRG, TNFSF14, SLC6A18, ENTPD6, SPRY3, CA7, LOC574538, LINC01963, EPHA3, CFTR,
CGREF1, ZNF441, RUNDC3B, FAM186A, BORCS8, KCNA6, RSPH9
